ASCL2 (achaete-scute family bHLH transcription factor 2)
Homo sapiens, ChEA3 tissue library, skin

Content: genes co-expressed with the factor in samples of this tissue

Co-expressed genes (300):
FAM110A, KRT3, RP11-692M12.5, RPL23AP59, KRT223P, KRT12, RP11-732A19.1, RPL23AP95, SAA3P, RP11-22C11.1, KRT76, RPS15AP1, MTND6P22, RP11-8J23.1, CEACAM7, RPSAP1, LYPD2, DND1, RPSAP75, NTF4, RPL36AP26, MTND6P4, DLX4, RP11-51L5.2, CAPN12,
RPL36AP39, RPL36A-HNRNPH2, NPBWR1, RP11-96L14.7, MTND6P3, PIPSL, RP11-324J13.1, RP11-364L4.1, BAIAP3, RP3-507I15.1, RPL12P19, HEBP2, EIF2S2P2, AC104076.2, RPL13AP3, RPL12P10, HNRNPA3P4, RPL10AP6, RP11-730A19.7, ANKRD19P, PSCA, IFITM10, RPL23AP17, CTD-2192J16.22, P2RY11,
RP11-10G12.1, DGCR6, CATSPERH, TUBBP5, TREX2, GALT, ARPC5L, RP4-570O12.2, DKK4, BOLA2, RPS15AP40, CLC, TM7SF2, FABP4, DDTL, TMEM139, EIF2S2P5, SSX5, CMTM7, S1PR5, MAL, HMGN1P37, CCDC107, IRX4, ASPG,
EVPL, AP000281.1, OR2A25, DMRTA2, RPL12P2, ACAD9, BICDL2, MT-ND6, SYNGR2, SMIM2, BEGAIN, PLD4, MXD3, C6orf132, TMEM79, UPK1B, AC010468.1, AC004938.5, PTK6, RP11-542C16.2, TOLLIP, RPL5P22, KLK8, ZBTB7B, DEGS2,
NDUFA1, FSCN3, PDLIM4, AC079776.4, DEXI, EIF2S2P4, NOL3, ESPN, RP11-622O11.5, RPL14, WNT4, SDCBP2, MSMB, ARG2, FXYD3, CTC-479C5.12, PRRG2, PABPC3, AC007325.2, RP11-691N7.6, SYTL1, MTATP6P2, RAPGEFL1, B3GNT4, MRPL20,
RPL12P12, AC007192.4, BRICD5, RPL21P5, CEBPD, MT1X, ZNF467, RP11-543P15.1, PKP3, PPP1R13L, SPINT1, CIDEB, FTH1P8, KLHL32, CTB-25J19.1, AMN, TRIM29, SACK1G, GCC1, NDUFS5, ZBTB7A, LAD1, DUOXA1, MYCL, DLX3,
JUP, IMPA2, P2RY2, RAD9A, CEBPA, RP11-407N8.4, PHYHIP, TMEM184A, EPHB3, KLK11, BAIAP2, CAMSAP3, RHOV, NKPD1, PLA2G4F, WNT10A, BSPRY, ESRP2, AC104978.1, FABP9, UQCRQ, VSIG2, PKP1, INAVA, LIPF,
HSPB1, RAB40C, HS3ST6, RPS24, ARHGEF4, SURF2, H2AJ, KRTAP4-2, PLTP, RP4-583P15.15, RPL10AP5, FOXN1, TINCR, MOGS, SLC49A3, RP11-466H18.1, TUBA4A, RPS3AP43, PLEKHG5, RHCG, MUC20, RBBP8NL, EFNA3, FGFR3, KLC3,
BICDL1, EPS8L2, HIP1R, TMEM92, TNFSF10, SACK1H, DUSP23, CA12, AC079922.2, RXRA, RRAGC, CASZ1, BICD2, KRT16P6, ALS2CL, RPS19P1, SPTBN2, RTN4RL1, IFFO2, HR, CDC42BPG, C8orf82, EME2, GDPD3, TMPRSS13,
SH3GLB2, CYB5R1, CHRNE, MYH14, ZDHHC3, ZNF750, SDC1, GS1-393G12.13, ETS2, PPP2R2C, CHKB-CPT1B, TACSTD2, LLGL2, PACSIN3, CRYBG2, TENT5B, TTC22, SLC2A1, REEP4, BNIPL, ABLIM2, CLTB, PLEKHN1, LCN2, LY6D,
PPL, C1orf74, JMJD7-PLA2G4B, IL20RA, TAPBPL, GRB7, PAK6, PLAAT4, MPST, LTB4R2, POLD4, B3GALT4, NBEAL2, SACK1F, KLRG2, MARCHF9, IL20RB, ZNF385A, UPK3BL1, LGALS7, MFSD2A, HNRNPA3P6, PRKD2, CTC-260F20.3, RAPGEF3,
SFN, RASAL1, RPL23AP38, GP1BB, ELMO3, UBQLN2, NAPRT, VWA1, TRIM7, LRRC75B, PAX6, RIPK4, CCDC74BP1, NOTCH3, COX5A, B4GALNT3, GRHL3, RASSF7, RNF187, SEMA3F, TMPRSS4, ZNF3, ANO9, MAPK13, CTD-2207O23.10
